Smooth Muscle Cell Brain Non-Microglia CL:0000192
Mus musculus, Enrichr library Tabula Muris

Set type: marker genes of a cell type
Resource: https://tabula-muris.ds.czbiohub.org/

Genes (72):
- Abcc6 (ATP-binding cassette, sub-family C member 6)
- Abcc9 (ATP-binding cassette, sub-family C member 9)
- Ace2 (angiotensin converting enzyme 2)
- Ccr9 (C-C motif chemokine receptor 9)
- Adap2 (ArfGAP with dual PH domains 2)
- Adcy4 (adenylate cyclase 4)
- Ano1 (anoctamin 1, calcium activated chloride channel)
- Anpep (alanyl aminopeptidase, membrane)
- Arhgap42 (Rho GTPase activating protein 42)
- Art3 (ADP-ribosyltransferase 3)
- Atp13a5 (ATPase type 13A5)
- Atp1a4 (ATPase, Na+/K+ transporting, alpha 4 polypeptide)
- Atp2a3 (ATPase, Ca++ transporting, ubiquitous)
- Bmp5 (bone morphogenetic protein 5)
- Casq2 (calsequestrin 2)
- Cd248 (CD248 antigen, endosialin)
- Colec12 (collectin sub-family member 12)
- Cox4i2 (cytochrome c oxidase subunit 4I2)
- Coxfa4l2 (cytochrome c oxidase associated subunit FA4L2)
- Cysltr2 (cysteinyl leukotriene receptor 2)
- Ddit4l (DNA-damage-inducible transcript 4-like)
- Ecm2 (extracellular matrix protein 2, female organ and adipocyte specific)
- Egflam (EGF-like, fibronectin type III and laminin G domains)
- Enpep (glutamyl aminopeptidase)
- Fap (fibroblast activation protein)
- Foxd1 (forkhead box D1)
- Ggt5 (gamma-glutamyltransferase 5)
- Gja4 (gap junction protein, alpha 4)
- Gpc3 (glypican 3)
- Gypc (glycophorin C)
- Hic1 (hypermethylated in cancer 1)
- Higd1b (HIG1 domain family, member 1B)
- Hoxa13 (homeobox A13)
- Ifitm1 (interferon induced transmembrane protein 1)
- Igf2 (insulin-like growth factor 2)
- Il34 (interleukin 34)
- Kcnj8 (potassium inwardly-rectifying channel, subfamily J, member 8)
- Lamc3 (laminin gamma 3)
- Mrc2 (mannose receptor, C type 2)
- Nid1 (nidogen 1)
- Nodal (nodal growth differentiation factor)
- Notch3 (notch 3)
- Nox3 (NADPH oxidase 3)
- Nxph4 (neurexophilin 4)
- P2ry14 (purinergic receptor P2Y, G-protein coupled, 14)
- Pcdh18 (protocadherin 18)
- Pde4c (phosphodiesterase 4C, cAMP specific)
- Pdgfrb (platelet derived growth factor receptor, beta polypeptide)
- Ggt1 (gamma-glutamyltransferase 1)
- Pla1a (phospholipase A1 member A)
- Pla2r1 (phospholipase A2 receptor 1)
- Plxdc1 (plexin domain containing 1)
- Prr9 (proline rich 9)
- Psca (prostate stem cell antigen)
- Pth1r (parathyroid hormone 1 receptor)
- Rem1 (rad and gem related GTP binding protein 1)
- Rgs4 (regulator of G-protein signaling 4)
- Rgs5 (regulator of G-protein signaling 5)
- S1pr3 (sphingosine-1-phosphate receptor 3)
- Sebox (SEBOX homeobox)
- Sfrp2 (secreted frizzled-related protein 2)
- Six2 (sine oculis-related homeobox 2)
- Slc16a12 (solute carrier family 16 (monocarboxylic acid transporters), member 12)
- Slc30a10 (solute carrier family 30, member 10)
- Slc6a12 (solute carrier family 6 (neurotransmitter transporter, betaine/GABA), member 12)
- Slc6a13 (solute carrier family 6 (neurotransmitter transporter, GABA), member 13)
- Tbxa2r (thromboxane A2 receptor)
- Tcf15 (transcription factor 15)
- Tead2 (TEA domain family member 2)
- Tfpi (tissue factor pathway inhibitor)
- Trex2 (three prime repair exonuclease 2)
- Vtn (vitronectin)
